# IMP metabolic process

Organism: Caenorhabditis elegans
Source: Gene Ontology annotations
Aspect: biological process
Evidence codes: IBA biological aspect of ancestor

The chemical reactions and pathways involving IMP, inosine monophosphate.

Genes annotated directly (1):
- adss-1 (Adenylosuccinate synthetase): involved in, IBA

Further genes annotated to more specific terms (8):
hprt-1, F38B6.4, atic-1, adsl-1, ampd-1, ppat-1, pfas-1, paic-1

Identifier: GO:0046040
Synonyms: IMP metabolism
Parent terms: is a purine ribonucleotide metabolic process; is a purine ribonucleoside monophosphate metabolic process
Child terms with annotated genes: IMP biosynthetic process (8)
